GO term: polyamine biosynthetic process
Species: Xenopus laevis
Database: Gene Ontology annotations
Description: The chemical reactions and pathways resulting in the formation of polyamines, any organic compound containing two or more amino groups.
Identifier: GO:0006596
Synonyms: polyamine anabolism; polyamine biosynthesis; polyamine formation; polyamine synthesis
Parent terms: is a polyamine metabolic process; is a biogenic amine biosynthetic process
Child terms with annotated genes: spermine biosynthetic process (3); spermidine biosynthetic process (2); putrescine biosynthetic process (1)
Aspect: biological process
Evidence codes: IEA electronic annotation

Genes annotated directly: acts upstream of or within, IEA (6):
azin1.L azin2.S odc1.L odc1.S sms.L srm.L

Further genes annotated to more specific terms (2):
amd1.L, amd1.S
